DPP8 (Homo sapiens): relations recorded in curated interaction databases

DPP8 interacts with AARS1 (BioGRID) [PMID 22863883]; ACTN4 (BioGRID) [PMID 35831314]; AMD1 (BioGRID) [PMID 33961781]; ARHGEF16 (IntAct/BioGRID) [PMID 28514442, 33961781]; ARMC9 (BioGRID) [PMID 22863883]; ATF2 (IntAct/BioGRID) [PMID 28514442, 33961781]; CALU (BioGRID) [PMID 22863883]; CCL22 (IntAct/BioGRID) [PMID 28514442, 33961781]; CD44 (BioGRID) [PMID 22863883]; CIAO1 (BioGRID) [PMID 23891004]; COA7 (BioGRID) [PMID 33961781]; CXCL10 (IntAct) [PMID 18275857]; CXCL11 (IntAct) [PMID 18275857]; CXCL12 (IntAct) [PMID 18275857]; DHPS (BioGRID) [PMID 22863883]; DMWD (BioGRID) [PMID 33961781]; DOK3 (IntAct/BioGRID) [PMID 26186194, 28514442, 33961781]; DPP9 (BioGRID) [PMID 33961781]; ELAVL1 (BioGRID) [PMID 19322201]; EPS8L1 (IntAct/BioGRID) [PMID 28514442]; ESRRA (BioGRID) [PMID 35831314]; FBXO10 (BioGRID) [PMID 33961781]; FUBP3 (BioGRID) [PMID 22863883]; ICAM4 (BioGRID) [PMID 33961781]; IDO2 (IntAct/BioGRID) [PMID 28514442, 33961781].
DPP8 interacts with IL17A (IntAct/BioGRID) [PMID 26186194, 28514442, 33961781]; IRAK3 (BioGRID) [PMID 33961781]; KRBA1 (BioGRID) [PMID 33961781]; LGALS1 (BioGRID) [PMID 33961781]; P3H1 (BioGRID) [PMID 22863883]; PFDN1 (BioGRID) [PMID 22863883]; PIGQ (BioGRID) [PMID 33961781]; RADX (BioGRID) [PMID 33961781]; RELT (BioGRID) [PMID 33961781]; RIN1 (IntAct/BioGRID) [PMID 27173435]; SFN (BioGRID) [PMID 35831314]; SHMT2 (BioGRID) [PMID 33961781]; SNRPB (BioGRID) [PMID 33961781]; SNRPN (IntAct/BioGRID) [PMID 28514442, 33961781]; SRP14 (BioGRID) [PMID 22863883]; SRP9 (BioGRID) [PMID 22863883]; STX1A (IntAct/BioGRID) [PMID 30021884]; TSNAXIP1 (IntAct/BioGRID) [PMID 28514442, 33961781]; UBB (BioGRID) [PMID 33961781]; UBXN4 (IntAct/BioGRID) [PMID 26186194, 28514442, 33961781]; UBXN7 (BioGRID) [PMID 22863883]; WDR4 (BioGRID) [PMID 22863883, 26186194]; WDR90 (IntAct/BioGRID) [PMID 26186194, 28514442, 33961781]; YWHAB (IntAct/BioGRID) [PMID 36931259]; YWHAE (IntAct/BioGRID) [PMID 36931259].
DPP8 interacts with YWHAH (IntAct/BioGRID) [PMID 36931259]; YWHAZ (IntAct/BioGRID) [PMID 36931259]; ZNF282 (BioGRID) [PMID 33961781].